# site of DNA damage

Organism: Drosophila melanogaster
Source: Gene Ontology annotations
Aspect: cellular component
Evidence codes: IBA biological aspect of ancestor; IDA direct assay

A region of a chromosome at which DNA damage has occurred. DNA damage signaling and repair proteins accumulate at the lesion to respond to the damage and repair the DNA to form a continuous DNA helix.

Genes annotated directly (3):
- Hpf1 (Histone PARylation factor 1): is active in, IDA PMID:37268618
- Parg (Poly(ADP-ribose) glycohydrolase): is active in, IDA PMID:37268618
- Parp1 (Poly-(ADP-ribose) polymerase 1): is active in, IDA PMID:37268618

Genes annotated directly: is active in, IBA (4):
Targ2 nopo Targ3 Targ1

Further genes annotated to more specific terms (15):
barc, CG5543, His2Av, Hus1-like, mre11, narya, pic, PolH, Rad17, Rev1, RPA2, RPA3, Sirt7, SMC6, vilya

Identifier: GO:0090734
Parent terms: is a cellular anatomical structure; part of chromosome
Child terms with annotated genes: site of double-strand break (15)
